Phenotype: failure of embryo implantation
Species: Mus musculus
Database: Mouse Genome Informatics, Mammalian Phenotype annotations of single-gene genotypes
Description: inability of the blastocyst and/or the uterine environment to successfully synchronize allowing attachment of the blastocyst to the epithelial lining of the uterus, its penetration through the epithelium and any subsequent physiological interactions necessary to sustain embryonic development
Identifier: MP:0001728
Synonyms: failure of implantation
Parent terms: is a abnormal embryo implantation

Genes whose perturbation gives this phenotype (55):
- Aatf (apoptosis antagonizing transcription factor): Aatf<em1(IMPC)J>/Aatf<em1(IMPC)J>
- B3galnt1 (UDP-GalNAc:betaGlcNAc beta 1,3-galactosaminyltransferase, polypeptide 1): B3galnt1<tm1Led>/B3galnt1<tm1Led> PMID:11463849
- Bmal1 (basic helix-loop-helix ARNT like 1): Bmal1<tm1Bra>/Bmal1<tm1Bra> PMID:19056819
- Brk1 (BRICK1, SCAR/WAVE actin-nucleating complex subunit): Brk1<Gt(DC0002)Wtsi>/Brk1<Gt(DC0002)Wtsi> PMID:20861187
- Cct8 (chaperonin containing TCP1 subunit 8): Cct8<em1(IMPC)J>/Cct8<em1(IMPC)J>
- Cdc73 (cell division cycle 73, Paf1/RNA polymerase II complex component): Cdc73<Gt(RRE190)Byg>/Cdc73<Gt(RRE190)Byg> PMID:18212049
- Cdx2 (caudal type homeobox 2): Cdx2<tm1Fbe>/Cdx2<tm1Fbe> PMID:9052785
- Clptm1 (cleft lip and palate associated transmembrane protein 1): Clptm1<em1(IMPC)Tcp>/Clptm1<em1(IMPC)Tcp>
- Dctn6 (dynactin 6): Dctn6<em1(IMPC)J>/Dctn6<em1(IMPC)J>
- Ddr1 (discoidin domain receptor family, member 1): Ddr1<tm1Wfv>/Ddr1<tm1Wfv> PMID:11283268
- Dux (double homeobox): Dux<em1Ditr>/Dux<em1Ditr> PMID:31806660
- Eif2s1 (eukaryotic translation initiation factor 2, subunit 1 alpha): Eif2s1<em1(IMPC)Mbp>/Eif2s1<em1(IMPC)Mbp>
- Eomes (eomesodermin): Eomes<tm1Jrt>/Eomes<tm1Jrt> PMID:15788452
- Esr1 (estrogen receptor 1 (alpha)): Esr1<tm1Ksk>/Esr1<tm1Ksk> PMID:12297545
- Exosc2 (exosome component 2): Exosc2<em1(IMPC)J>/Exosc2<em1(IMPC)J> PMID:37940010
- Fkbp4 (FK506 binding protein 4): Fkbp4<tm1Dvds>/Fkbp4<tm1Dvds> PMID:16176985
- Fzd4 (frizzled class receptor 4): Fzd4<tm1Nat>/Fzd4<tm1Nat> PMID:16093361
- Hmx3 (H6 homeobox 3): Hmx3<tm1Tlu>/Hmx3<tm1Tlu> PMID:9435283; Hmx3<tm2Tlu>/Hmx3<tm2Tlu> PMID:9435283
- Hormad1 (HORMA domain containing 1): Hormad1<tm1Rajk>/Hormad1<tm1Rajk> PMID:21079677
- Il6st (interleukin 6 signal transducer): Il6st<tm1Ard>/Il6st<tm1Ard> PMID:11457894
- Isy1 (spliceosome associated protein): Isy1<em1(IMPC)J>/Isy1<em1(IMPC)J>
- Kansl3 (KAT8 regulatory NSL complex subunit 3): Kansl3<em1(IMPC)J>/Kansl3<em1(IMPC)J> PMID:38769918
- Kif11 (kinesin family member 11): Kif11<tm1Much>/Kif11<tm1Much> PMID:18474226
- Klf5 (Kruppel-like transcription factor 5): Klf5<tm1Yfk>/Klf5<tm1Yfk> PMID:18983969
- Lif (leukemia inhibitory factor): Lif<tm1Stw>/Lif<tm1Stw> PMID:1522892; Lif<tm1Phb>/Lif<tm1Phb> PMID:10935540
- Mcrs1 (microspherule protein 1): Mcrs1<tm1.1(KOMP)Vlcg>/Mcrs1<tm1.1(KOMP)Vlcg> PMID:31671403
- Med20 (mediator complex subunit 20): Med20<em1(IMPC)J>/Med20<em1(IMPC)J> PMID:30571656
- Nars1 (asparaginyl-tRNA synthetase 1): Nars1<em1(IMPC)Bay>/Nars1<em1(IMPC)Bay>
- Nifk (nucleolar protein interacting with the FHA domain of MKI67): Nifk<em1(IMPC)Mbp>/Nifk<em1(IMPC)Mbp>
- Nup155 (nucleoporin 155): Nup155<em1(IMPC)Mbp>/Nup155<em1(IMPC)Mbp>
- Olfm1 (olfactomedin 1): Olfm1<tm1.1Lex>/Olfm1<tm1.1Lex> PMID:26107991
- Pcyt1a (phosphate cytidylyltransferase 1, choline, alpha isoform): Pcyt1a<tm1.1Irt>/Pcyt1a<tm1.1Irt> PMID:15798219
- Pold2 (polymerase (DNA directed), delta 2, regulatory subunit): Pold2<tm1.1(KOMP)Vlcg>/Pold2<tm1.1(KOMP)Vlcg> PMID:36528861
- Polr1d (polymerase (RNA) I polypeptide D): Polr1d<em1(IMPC)J>/Polr1d<em1(IMPC)J> PMID:33022126
- Polr2b (polymerase (RNA) II (DNA directed) polypeptide B): Polr2b<em1(IMPC)Bay>/Polr2b<em1(IMPC)Bay>
- Polr2j (polymerase (RNA) II (DNA directed) polypeptide J): Polr2j<em1(IMPC)Bay>/Polr2j<em1(IMPC)Bay>
- Prl (prolactin): Prl<tm1Hmn>/Prl<tm1Hmn> PMID:9384572
- Prpf4b (pre-mRNA processing factor 4B): Prpf4b<em1(IMPC)J>/Prpf4b<em1(IMPC)J>
- Psmc3 (proteasome (prosome, macropain) 26S subunit, ATPase 3): Psmc3<tm1Aki>/Psmc3<tm1Aki> PMID:10945464
- Psmc4 (proteasome (prosome, macropain) 26S subunit, ATPase, 4): Psmc4<tm1Aki>/Psmc4<tm1Aki> PMID:10945464
- Ptgs2 (prostaglandin-endoperoxide synthase 2): Ptgs2<tm1Jed>/Ptgs2<tm1Jed> PMID:9346237
- Rbbp4 (retinoblastoma binding protein 4, chromatin remodeling factor): Rbbp4<em1(IMPC)Mbp>/Rbbp4<em1(IMPC)Mbp> PMID:32285100
- Scfd1 (Sec1 family domain containing 1): Scfd1<em1(IMPC)Tcp>/Scfd1<em1(IMPC)Tcp>
- Smarcb1 (SWI/SNF related BAF chromatin remodeling complex subunit B1): Smarcb1<Gt(OST32815)Lex>/Smarcb1<Gt(OST32815)Lex> PMID:11313485; Smarcb1<tm1Mya>/Smarcb1<tm1Mya> PMID:11263494
- Sptb (spectrin beta, erythrocytic): Sptb<em1(IMPC)J>/Sptb<em1(IMPC)J>
- Taf12 (TATA-box binding protein associated factor 12): Taf12<em1(IMPC)Mbp>/Taf12<em1(IMPC)Mbp> PMID:38593904
- Taf1c (TATA-box binding protein associated factor, RNA polymerase I, C): Taf1c<em1(IMPC)Bay>/Taf1c<em1(IMPC)Bay>
- Taf1d (TATA-box binding protein associated factor, RNA polymerase I, D): Taf1d<em1(IMPC)Bay>/Taf1d<em1(IMPC)Bay>
- Taf5 (TATA-box binding protein associated factor 5): Taf5<em1(IMPC)J>/Taf5<em1(IMPC)J> PMID:38593904
- Tomm20 (translocase of outer mitochondrial membrane 20): Tomm20<em1(IMPC)J>/Tomm20<em1(IMPC)J> PMID:32376682
- Ttc4 (tetratricopeptide repeat domain 4): Ttc4<em1(IMPC)Bay>/Ttc4<em1(IMPC)Bay>
- Tyrobp (TYRO protein tyrosine kinase binding protein): Tyrobp<tm1.1Viv>/Tyrobp<tm1.1Viv> PMID:15878887
- Vezt (vezatin, adherens junctions transmembrane protein): Vezt<tm1.1Smc>/Vezt<tm1.1Smc> PMID:17452094
- Zc3h4 (zinc finger CCCH-type containing 4): Zc3h4<em1(IMPC)Mbp>/Zc3h4<em1(IMPC)Mbp> PMID:33246328
- Zfp830 (zinc finger protein 830): Zfp830<tm1Cota>/Zfp830<tm1Cota> PMID:15988037
